# abnormal occipital bone morphology

Organism: Mus musculus (genes given as human orthologs)
Source: Harmonizome dataset MPO Gene-Phenotype Associations
Set type: phenotype
Association: gene-phenotype associations from phenotyping studies of knockout mice
Measurement: association by various assays depending on phenotype

any structural anomaly of the bone at the lower, posterior part of the skull (Mammalian Phenotype Ontology, MP_0005269)

Genes (65):
ALX1, ANKH, APAF1, BMP7, BMPER, CACNA1S, CBX2, CDX1, CHRD, CPAP, DISP1, DLX5, DMRT2, EVC, FGFR1, FGFR3, FGFRL1, FOXC1, FOXC2, GBX2, GJA1, GLI2, GTF2IRD1, HECTD1, HHAT,
HOXA1, HOXA2, HOXD1, HOXD3, HOXD4, IDUA, KAT6B, LMX1B, LTBP1, LTBP3, MBTD1, MKS1, MN1, MNT, MSX2, NKX3-2, NOG, NPR2, PCGF2, PHC1, PRRX1, PSEN1, PSIP1, PTH1R, RARB,
RARG, RUNX2, SCUBE1, SHH, SKI, SP3, TBX1, TBX15, TBX18, TCF15, TGFB2, TMEM107, TSHZ1, WDR19, WNT9A

Link: http://www.informatics.jax.org/searches/Phat.cgi?id=MP:0005269
